microRNA: mmu-miR-30c-5p
Species: Mus musculus
Database: DIANA-TarBase v9

Targets supported by HITS-CLIP (1942):
1110059E24Rik, 4921524J17Rik, 6030458C11Rik, 9530068E07Rik, A130010J15Rik, Aasdhppt, Abat, Abca1, Abca3, Abcb11, Abcb7, Abcc3, Abhd16a, Abhd17b, Abi1, Abl2, Acaca, Acad9, Acap2, Acat1, Acbd3, Acbd5, Acp6, Acsl4, Actl6a,
Actr1a, Actr3, Acvr1, Adam10, Adam19, Adam9, Adar, Adcy1, Adcy7, Add3, Adgra3, Adgrf5, Adk, Ado, Adrb2, Adss2, Aff4, Afg3l1, Agfg1, Aggf1, Agk, Ago1, Ago2, Ago3, Agpat5,
Agps, Ahctf1, Ahi1, Ahnak, Ahr, Ahsa1, Ak3, Akap10, Akap11, Akirin2, Akna, Akt3, Alcam, Aldh1l1, Alg11, Alg13, Alkbh1, Alpk3, Amer1, Ammecr1, Amotl2, Amt, Anapc1, Anapc2, Anapc7,
Ankfy1, Ankle2, Ankra2, Ankrd17, Ankrd28, Ankrd44, Anks4b, Anln, Anxa6, Aox3, Ap2a1, Ap2b1, Ap4b1, Apaf1, Apba1, Apbb3, Apeh, Apob, Appl2, Araf, Arap2, Arcn1, Arel1, Arf3, Arf4,
Arglu1, Arhgap12, Arhgap19, Arhgap29, Arhgef6, Arid1b, Arid2, Arid4a, Arid4b, Arid5b, Arih1, Arl14ep, Arl4c, Arl6ip5, Arl8b, Arln, Arpc5, Arpp19, Arrdc4, Arvcf, As3mt, Asah1, Asap1, Asb3, Asb7,
Asf1a, Ash1l, Aspm, Asxl1, Atad2, Atad2b, Atad5, Atf1, Atf2, Atf4, Atf6, Atf7ip, Atg12, Atg2b, Atl2, Atosa, Atp11a, Atp11c, Atp13a3, Atp2a2, Atp2b1, Atp5f1a, Atp5pb, Atp6v0a1, Atp6v0d1,
Atp8a1, Atp8b4, Atr, Atrx, Atxn1, Atxn2, Avl9, Azin1, B230219D22Rik, B3gat1, B3gnt2, B4galt1, B4galt5, Bach1, Bach2, Banp, Baz1b, Baz2a, Baz2b, Bbs5, Bbx, BC005561, BC031181, Bcl10, Bcl11a,
Bcl2, Bcl2l11, Bcl2l13, Bcl9, Bcl9l, Bclaf1, Bcor, Bcorl1, Bdp1, Becn1, Bend5, Bhlhe40, Bhlhe41, Bltp1, Bltp3b, Bmal1, Bmp2k, Bmpr2, Bnip3l, Bpnt1, Bpnt2, Brap, Brca1, Brd1, Brd10,
Brd2, Brd3, Brd4, Brdt, Brinp2, Brix1, Brwd1, Brwd3, Btbd10, Btbd7, Btbd8, Btbd9, Btg2, Btrc, Bysl, C1d, C1galt1, C2cd3, C6, C9orf72, Cabin1, Cacfd1, Cad, Cadm1, Calcoco1,
Camk2d, Camk2n1, Camk4, Canx, Cap1, Capn7, Capza2, Cars1, Cask, Casp3, Casp6, Cbfb, Cblb, Cbll1, Cbr4, Cbx2, Ccdc186, Ccdc28a, Ccdc34, Ccdc47, Ccdc6, Ccdc71l, Ccdc82, Ccdc97, Ccm2,
Ccn2, Ccnd2, Ccne2, Ccnf, Ccnjl, Ccnk, Ccnl1, Ccnt2, Ccny, Cct5, Cct7, Cct8, Cd164, Cd28, Cd34, Cd47, Cd53, Cd69, Cdc123, Cdc16, Cdc37l1, Cdc40, Cdc42, Cdc42bpb, Cdc50a,
Cdc73, Cdca2, Cdca3, Cdh2, Celf1, Celf2, Celf3, Celf4, Cenpb, Cep135, Cep170, Cep170b, Cep350, Cep41, Cep68, Cept1, Cers5, Cert1, Ces1f, Cfh, Cfi, Cfl2, Cggbp1, Chd1, Chd2,
Chd7, Chd8, Chd9, Chl1, Chmp4b, Chst2, Chsy1, Ciao2b, Cip2a, Cipc, Cited4, Ckap5, Clcf1, Clcn3, Cldnd1, Clic5, Clint1, Clip1, Clptm1l, Cltc, Clybl, Cmip, Cmtm4, Cnnm4, Cnot10,
Cnot11, Cnot6, Cnot6l, Cnot9, Coa4, Coa7, Cog2, Cog3, Cog4, Cog7, Col12a1, Col14a1, Col15a1, Col9a3, Commd3, Copa, Copg2, Cops2, Coq3, Coq5, Corin, Cox15, Cpeb2, Cpeb4, Cpq,
Cpsf6, Cpt1a, Crebbp, Crebrf, Crim1, Crk, Crkl, Crp, Crybg1, Csde1, Csf2rb, Csk, Csmd1, Csnk1a1, Csnk1g1, Csnk1g3, Csnk2a1, Cspp1, Csrnp1, Cstf2, Cth, Cthrc1, Ctla4, Ctnnb1, Cul1,
Cul2, Cul5, Cux1, Cwf19l2, Cxcl12, Cxcr4, Cyb5b, Cybc1, Cyfip1, Cyp2c23, Cyp2j5, Cyp3a13, Cyp51, Cyria, Cyrib, Cyth3, Dact1, Dag1, Dbt, Dcaf10, Dcaf12, Dcaf17, Dcaf7, Dcbld1, Dcp1a,
Dctn4, Dctn6, Dcun1d3, Ddah1, Ddhd1, Ddit4, Ddx19b, Ddx24, Ddx3y, Ddx46, Ddx5, Ddx6, Dennd11, Dennd1b, Dennd2c, Dennd4c, Dennd5b, Dennd6a, Desi2, Dexi, Dgkh, Dgkq, Dgkz, Dhx30, Dhx36,
Dhx40, Dhx9, Diaph3, Dicer1, Dio2, Dip2b, Dipk2a, Dkc1, Dlg5, Dmtf1, Dmxl2, Dnaja1, Dnaja2, Dnajb14, Dnajc13, Dnajc6, Dnm1l, Dnmbp, Dnmt1, Dnmt3a, Dock11, Dock5, Dock9, Dolpp1, Dop1b,
Dph5, Dpm1, Dpy19l1, Dpyd, Dpysl2, Drg2, Drosha, Dsc2, Dsp, Dst, Dstyk, Dtx2, Dusp5, Dync1li1, Dync1li2, E2f8, Ebag9, Edem1, Edem3, Ednra, Eea1, Eef1e1, Efna5, Efr3a, Eftud2,
Ehd4, Eif1a, Eif2b1, Eif3e, Eif4a2, Eif5, Eif5a2, Elavl1, Elf4, Ell, Ell2, Elmo1, Elmod2, Elovl5, Elovl6, Emc4, Emd, Emg1, Eml4, Emsy, Enc1, Enoph1, Enox2, Ensa, Entpd5,
Eny2, Ep400, Epas1, Epb41, Epb41l4b, Epc1, Epc2, Epm2aip1, Eprs1, Eps15, Erbin, Erc1, Ergic3, Eri1, Eri2, Erlin1, Errfi1, Espn, Etaa1, Etf1, Etnk1, Ets1, Etv6, Exoc2, Exoc4,
Exoc6, Exoc6b, Extl2, Ezh2, Fam117b, Fam120a, Fam124a, Fam133b, Fam168b, Fam199x, Fam234b, Fam43a, Fam76b, Far1, Fas, Fat1, Fbxl20, Fbxl3, Fbxl5, Fbxo11, Fbxo28, Fbxo3, Fbxo32, Fbxo42, Fbxo45,
Fbxo8, Fbxw11, Fbxw7, Fermt2, Fgd6, Fgfr3, Fgl1, Fhip2a, Firrm, Fkbp3, Flcn, Fmnl1, Fmnl2, Fmnl3, Fnbp1l, Fndc3a, Fnip2, Fosl2, Foxj3, Foxn2, Foxo3, Foxp1, Foxp4, Fpgt, Frg1,
Frmd6, Fubp1, Fubp3, Fundc1, Fzd3, G2e3, G3bp1, G3bp2, Gaa, Gab2, Gabra2, Galnt1, Galnt7, Gan, Gapvd1, Garre1, Gata3, Gcdh, Gclc, Gcsh, Gdap2, Gdi2, Get4, Gfod1, Gfpt1,
Ggcx, Ggnbp2, Gimap8, Gimap9, Gin1, Gins1, Gja1, Gjb2, Glce, Gldc, Glt1d1, Glud1, Gm20604, Gm49510, Gmeb2, Gmfb, Gmppa, Gna13, Gnai2, Gnao1, Gnaq, Gnas, Gng12, Gnl2, Gnpda1,
Golga1, Golga4, Golph3, Gorasp1, Gpatch2l, Gpatch8, Gpcpd1, Gpd1l, Gphn, Gpkow, Gpm6a, Gpm6b, Gpr183, Gprin3, Gpt2, Gramd2b, Grb10, Grb14, Grina, Grk5, Grk6, Grpel2, Gskip, Gstk1, Gstm4,
Gtf2a1, Gtf2e2, Gtf2f2, Gtf2h4, Gtf2i, Gtf3c1, Gucd1, Gzf1, Gzmb, H2-T23, H2bc18, H3c14, H4c9, Hace1, Haus4, Haus6, Hbp1, Hc, Hcfc2, Hdgf, Hdgfl3, Hdlbp, Heatr3, Heatr5a, Heatr5b,
Hectd1, Helb, Helz, Herc1, Herc2, Herpud1, Hif1a, Hint3, Hipk1, Hipk2, Hivep3, Hmbox1, Hmbs, Hnrnpa0, Hnrnpa2b1, Hnrnpab, Hnrnpd, Hnrnpl, Hnrnpm, Hnrnpu, Hnrnpul2, Hook1, Hs6st1, Hsdl2, Hsp90ab1,
Hspa14, Hspa4l, Hspa5, Hspb1, Hsph1, Htra2, Huwe1, Hyal2, Hycc2, Iah1, Ibtk, Id2, Idh1, Idh3g, Ier2, Iffo2, Ifnar1, Ifnar2, Ift172, Igf1, Igf1r, Igf2r, Igfbp4, Ik, Ikzf1,
Il10ra, Il12rb2, Il18r1, Il2, Il21r, Il4ra, Il6st, Ing4, Inhba, Inhbb, Inhca, Ino80d, Inpp4a, Inpp5d, Inpp5f, Insig2, Ints2, Ints3, Ints6, Ints8, Ints9, Ipmk, Ipo11, Ipo5, Irf1,
Irf2bp2, Irf4, Isca2, Itch, Itfg1, Itgb1, Itgb3, Itgb8, Itih5, Itpk1, Itprid2, Itsn1, Itsn2, Ivns1abp, Jade3, Jak1, Jak2, Jakmip2, Jdp2, Jmy, Josd1, Jph4, Junb, Jup, Kalrn,
Kansl1, Kantr, Kars1, Kat6a, Kbtbd2, Kbtbd8, Kcmf1, Kctd5, Kctd7, Kdelr1, Kdm3a, Kdm5a, Kdm5b, Kdm5d, Kdm6b, Kdm7a, Khnyn, Kidins220, Kif11, Kif1a, Kif21b, Kif23, Klf10, Klf13, Klhdc1,
Klhdc2, Klhl12, Klhl20, Klhl28, Klhl3, Klhl5, Klhl6, Klrd1, Kmt2a, Kmt2b, Kmt2c, Kmt2e, Kmt5b, Kpna1, Kpna3, Kpnb1, Kras, Kremen1, Krit1, Krt1, Ksr1, Kyat3, Lacc1, Lamp2, Larp4b,
Larp7, Lclat1, Lcmt1, Lcor, Lcorl, Lcp1, Lcp2, Ldb3, Ldlrap1, Lemd3, Leng8, Lepr, Leprotl1, Lgals8, Lgi1, Lhx1, Lifr, Lig3, Limch1, Limd1, Lims1, Lin7c, Lmbrd1, Lmbrd2, Lmln,
Lmnb1, Lmo7, Lnpep, Lnpk, Lnx2, Lonrf1, Lpgat1, Lpin2, Lpp, Lrba, Lrch3, Lrif1, Lrig1, Lrp6, Lrrc40, Lrrc58, Lrrc8d, Lrrk2, Lsp1, Lsr, Lss, Luc7l, Luc7l2, Luc7l3, Lyst,
Lztr1, M6pr, Macf1, Maco1, Macroh2a1, Madd, Maf, Mafg, Magi3, Magt1, Maml1, Man1a, Man2a1, Map2k1, Map2k6, Map3k1, Map3k5, Map3k7, Mapk1ip1l, Mapk6, Mapk8, Mapkbp1, Marchf6, Marchf7, Marcks,
Marf1, Mars2, Mast4, Mat1a, Mat2a, Mat2b, Mbd2, Mbd5, Mbd6, Mbnl1, Mboat1, Mbtd1, Mcf2l, Mcm6, Mcm7, Mctp2, Mcur1, Mdm4, Mdn1, Mecp2, Med13, Med17, Med21, Med23, Mef2d,
Meis1, Metap1, Mettl3, Mettl4, Mex3b, Mex3c, Mfsd6, Mfsd8, Mga, Mia3, Mib1, Mical1, Micu3, Mid1ip1, Mier1, Mier2, Mier3, Mims1, Mims2, Mios, Mis18bp1, Mitd1, Mkln1, Mkrn3, Mllt3,
Mllt6, Mlxip, Mmachc, Mmadhc, Mmd, Mmp15, Mnat1, Mob1a, Mob3a, Mob3c, Mob4, Morc3, Mrc1, Mrpl1, Mrpl38, Mrps31, Mrs2, Mrtfb, Msantd7, Msh2, Msi2, Msl2, mt-Nd5, Mt1, Mta3,
Mtch2, Mtdh, Mtf1, Mthfd1l, Mtmr10, Mtrex, Mtx1, Mul1, Mxi1, Myb, Mycbp2, Myef2, Myh9, Mylip, Mynn, Myo5a, Myo6, N4bp2, Naa15, Naa25, Naa30, Nabp1, Nadk, Nagpa, Nampt,
Nanos1, Nasp, Nat1, Nbea, Ncam1, Ncapd3, Ncf1, Nck2, Nckap1, Ncoa2, Ncoa3, Ncoa7, Ndel1, Ndufs2, Nedd1, Nedd4, Nedd4l, Neil3, Nek7, Nek9, Nemp2, Nfat5, Nfatc3, Nfia, Nfib,
Nfya, Nhsl3, Nif3l1, Nipbl, Nkrf, Nmd3, Nmt1, Nnt, Nob1, Noct, Nol4l, Nop58, Nopchap1, Notch1, Npat, Npepps, Nqo1, Nr2c1, Nr3c1, Nr4a2, Nr4a3, Nr5a2, Nr6a1, Nrap, Nrep,
Nrip1, Nrxn1, Nrxn3, Nsa2, Nsd1, Nsd3, Nsf, Nsg1, Nsg2, Nsmaf, Nudcd1, Nudcd3, Nufip2, Numa1, Nup155, Nup160, Nup188, Nup210, Nup58, Nup93, Nup98, Nus1, Nxpe3, Nxt2, Obi1,
Ocrl, Oga, Ogdh, Ogdhl, Ogt, Orc3, Orc6, Ormdl1, Osbpl8, Osbpl9, Ostf1, Ostm1, Otud4, Otud5, Otud6b, Otulinl, Oxr1, P4ha1, P4ha2, Pabpc1, Paf1, Pafah1b2, Pakap, Palb2, Pan3,
Pank3, Papola, Paqr7, Paqr9, Parp16, Parp2, Parp6, Parpbp, Paxip1, Pbld1, Pbrm1, Pcdh10, Pcdhgc3, Pcgf3, Pcgf5, Pck1, Pcmtd2, Pctp, Pcyt1a, Pcyt2, Pdcd4, Pdcl, Pde4b, Pde7a, Pdha1,
Pdk1, Pds5b, Pdss1, Pdzrn3, Peak1, Pecr, Per2, Pex5, Pfkm, Pfkp, Pfn2, Pgap4, Pgcka1, Pgm1, Pgm2l1, Pgp, Phactr2, Phax, Phc3, Pheta1, Phf13, Phf19, Phf20, Phf6, Phip,
Phtf2, Picalm, Pid1, Piga, Pigb, Pign, Pigw, Pik3c2a, Pik3c2b, Pik3c3, Pik3ca, Pik3cb, Pik3cd, Pik3r1, Pin1, Pip4k2a, Pip4k2b, Pip4p2, Pitpna, Pitpnc1, Pitpnm2, Pkn2, Pkp2, Pla2g6, Plaa,
Plagl2, Plekha2, Plekhb2, Plekhm1, Plekhm3, Plgrkt, Plk3, Plrg1, Pls3, Plxna2, Plxnc1, Pmepa1, Pnisr, Pnkd, Pnpla8, Pogz, Pola1, Poldip3, Poli, Polr1h, Polr2g, Polr3e, Polr3g, Pon2, Pou2f1,
Ppa1, Ppargc1b, Ppfia1, Ppid, Ppih, Ppip5k2, Ppm1a, Ppm1b, Ppp1cb, Ppp1r12a, Ppp1r13l, Ppp1r15b, Ppp1r18, Ppp1r3a, Ppp1r3c, Ppp2r1a, Ppp2r2a, Ppp2r2c, Ppp2r2d, Ppp3r1, Ppp4r3a, Ppp4r3b, Ppp6r1, Ppp6r3, Prc1,
Prdm1, Prelid1, Prkab2, Prkaca, Prkar1a, Prkar2a, Prkca, Prkch, Prkcq, Prkd3, Prkdc, Prlr, Prodh, Pros1, Proser1, Prr11, Prr36, Prrc2b, Prrt2, Prune1, Prune2, Psd3, Psen1, Psen2, Psmb1,
Psmb2, Psmc3, Psmd12, Psmd5, Psmd6, Psme3, Psme4, Ptar1, Ptbp3, Ptgfrn, Ptgr3, Ptk7, Ptp4a2, Ptpa, Ptpn2, Ptpn21, Ptpn22, Ptpn3, Ptpn4, Ptprc, Ptpre, Ptprf, Ptprz1, Pttg1ip, Pum1,
Pum3, Pura, Purb, Purg, Pus10, Pxmp4, Pxn, Pycard, Qrich1, Qser1, R3hdm1, Rab10, Rab11a, Rab11fip2, Rab18, Rab1a, Rab22a, Rab23, Rab2a, Rab2b, Rab33b, Rab35, Rab4b, Rab5if, Rab6a,
Rab8a, Rab8b, Rabep1, Rabgap1l, Rad18, Rad23b, Rad51, Rad54l2, Ralbp1, Ralgapa1, Ranbp2, Ranbp6, Ranbp9, Rap1b, Rap1gds1, Rap2c, Rapgef2, Rapgef6, Raph1, Rarg, Rars2, Rasa1, Rasa2, Rasa3, Rasd1,
Rasgef1a, Rasgef1b, Rasgrp1, Rassf8, Raver1, Rbbp6, Rbm12, Rbm15, Rbm25, Rbm26, Rbm47, Rbm6, Rbm7, Rbms1, Rbpj, Rc3h1, Rc3h2, Rcbtb1, Rcc2, Rcor1, Rdx, Reep1, Reep3, Reep4, Relch,
Rest, Retreg1, Rev3l, Rfc3, Rffl, Rfx1, Rfx3, Rfx7, Rgl2, Rgs12, Rgs17, Rgs8, Rhebl1, Rhob, Ric8b, Rictor, Rif1, Rimoc1, Rint1, Riok1, Rlf, Rlim, Rmdn1, Rmnd5a, Rnf103,
Rnf11, Rnf113a2, Rnf115, Rnf138, Rnf139, Rnf145, Rnf146, Rnf157, Rnf169, Rnf19a, Rnf19b, Rnf2, Rnf213, Rnf220, Rnf38, Rnf44, Rnf6, Rnf8, Rnft1, Rnmt, Rock2, Rogdi, Rora, Rpa2, Rpl4,
Rpn2, Rpp14, Rps6ka1, Rps6ka3, Rps6ka5, Rrad, Rragd, Rrbp1, Rreb1, Rrm2, Rsbn1, Rsbn1l, Rspry1, Rtf1, Rtkn, Rtn1, Rtn4r, Rtp3, Rttn, Rundc3b, S100a10, Sack1h, Sacs, Samd4, Samd4b,
Samd8, Samtor, Sanbr, Sap30, Sar1a, Sar1b, Saraf, Satb1, Sav1, Sbf1, Sbk1, Sbno1, Sc5d, Scamp1, Scamp5, Scaper, Scara5, Scarb2, Scn1a, Scn2a, Scn3a, Scn8a, Scyl2, Sdad1, Sec16a,
Sec23a, Sec23b, Sec24a, Sec24c, Secisbp2l, Sel1l, Sel1l3, Sele, Selenop, Sema3a, Sema4d, Sema6d, Senp1, Senp2, Senp3, Septin11, Septin2, Septin6, Septin7, Serpina3m, Serpinf1, Sesn3, Setd1b, Setd2, Setd5,
Setd7, Setdb1, Setmar, Sf1, Sf3b1, Sfr1, Sgcb, Sgk3, Sgpp1, Sh2b3, Sh3rf1, Shank3, Shoc2, Shroom4, Siah2, Sik1, Sik3, Simc1, Sin3a, Sirt1, Ski, Skp1, Skp2, Slamf7, Slc10a7,
Slc11a2, Slc16a3, Slc1a2, Slc22a23, Slc25a40, Slc29a3, Slc2a3, Slc30a4, Slc30a5, Slc30a7, Slc35b2, Slc35b3, Slc35b4, Slc35c1, Slc35d1, Slc35d3, Slc36a1, Slc38a2, Slc38a4, Slc38a7, Slc38a9, Slc39a10, Slc40a1, Slc41a2, Slc4a1ap,
Slc4a7, Slc5a3, Slc6a6, Slc6a9, Slc72a1, Slc9a8, Slco1a1, Slco1c1, Slco4a1, Slco5a1, Slf1, Slf2, Slk, Slx9, Smad3, Smad4, Smap1, Smarcb1, Smarcc2, Smarcd2, Smc1a, Smc2, Smg7, Smim14, Smoc1,
Smu1, Snai2, Snapc1, Snd1, Snw1, Snx12, Snx17, Snx18, Snx2, Snx27, Snx3, Snx30, Snx33, Snx4, Snx5, Snx6, Snx8, Soat1, Sobp, Socs1, Socs3, Socs4, Socs5, Sorbs2, Sorl1,
Sos1, Sox12, Sox4, Spacdr, Spag9, Spast, Spata2, Spcs3, Spdl1, Spen, Spin4, Spop, Spopl, Spryd3, Sptan1, Sptb, Sptlc2, Srcap, Srgap3, Srsf1, Srsf10, Srsf4, Srsf7, Ss18, Ssr3,
St8sia4, Stag1, Stag2, Stam2, Stambpl1, Stat6, Stim2, Sting1, Stk17b, Stk35, Stk39, Stradb, Strip1, Stt3a, Stxbp1, Stxbp5, Stxbp6, Sucla2, Sugt1, Supt16, Surf2, Susd6, Svil, Svop, Swt1,
Syap1, Syngr3, Synj1, Synpr, Sypl1, Tab2, Tab3, Tada2a, Taf5, Taok1, Tap2, Tardbp, Tars1, Tasp1, Tax1bp1, Tbc1d10b, Tbc1d15, Tbc1d22b, Tbc1d23, Tbc1d4, Tbc1d8b, Tbcel, Tbl1xr1, Tceanc2, Tcerg1,
Tcf4, Tcf7, Tcf7l2, Tcp11l2, Tdo2, Tenm3, Tent4a, Tent4b, Tent5a, Tepsin, Tet1, Tet2, Tet3, Tex10, Tex2, Tfdp1, Tfrc, Tgds, Tgfbr1, Tgm2, Themis, Thoc7, Timm22, Tiparp, Tlcd3a,
Tlk1, Tlk2, Tm9sf2, Tmcc1, Tmed3, Tmed7, Tmeff1, Tmem106b, Tmem108, Tmem109, Tmem117, Tmem131, Tmem131l, Tmem135, Tmem165, Tmem167b, Tmem170b, Tmem181a, Tmem220, Tmem258, Tmem26, Tmem260, Tmem38a, Tmem41a, Tmem50b,
Tmem59, Tmem60, Tmem62, Tmem64, Tmem68, Tmem87a, Tmem87b, Tmod3, Tmpo, Tmprss13, Tmx1, Tnik, Tnip1, Tnpo1, Tnrc6a, Tnrc6b, Tnrc6c, Tollip, Tom1l2, Tomm70a, Top2a, Top2b, Topors, Tor1b, Tor3a,
Tox, Tox3, Tprkb, Traf3ip2, Tram1, Trappc1, Trappc8, Trim24, Trim35, Trim36, Trim37, Trio, Trip12, Trip13, Trip4, Trnt1, Trp53bp1, Trp53inp1, Trpm7, Trps1, Trrap, Trub1, Tspan12, Tspyl1, Tspyl4,
Ttc14, Ttll4, Ttn, Ttyh3, Tuba1a, Tuba4a, Tubb5, Tubgcp2, Tubgcp4, Tusc3, Tut4, Tut7, Twf1, Txk, Txndc11, Txndc16, Txnl1, U2surp, Uba6, Ube2g1, Ube2j1, Ube2k, Ube2w, Ube3a, Ube3c,
Ube4b, Ubfd1, Ubn1, Ubn2, Ubp1, Ubr1, Ubr2, Ubr3, Ubr4, Ubr5, Ubxn7, Ufsp2, Ugdh, Ugt2b35, Ulk2, Umps, Unc50, Unc5c, Ung, Unk, Upf1, Usb1, Uso1, Usp14, Usp15,
Usp2, Usp21, Usp25, Usp28, Usp32, Usp33, Usp34, Usp37, Usp38, Usp45, Usp47, Usp48, Usp9x, Utp15, Utp20, Uty, Vapa, Vash2, Vat1, Vcl, Vcp, Vcpip1, Vdac1, Vegfa, Vim,
Vopp1, Vps13a, Vps13c, Vps18, Vps26b, Vps37a, Vps4b, Vps8, Vrk2, Wac, Wapl, Washc4, Wasl, Wbp1l, Wbp4, Wdfy3, Wdr18, Wdr26, Wdr7, Wdr75, Wdr82, Wee1, Wipf1, Wipf3, Wnk1,
Wrn, Wwp1, Xirp1, Xkr5, Xpnpep3, Xpo1, Xpo4, Xpo5, Xpo6, Xpo7, Xpr1, Ybx3, Yod1, Ypel2, Ypel5, Ythdc1, Ythdc2, Ythdf3, Ywhag, Yy1, Zbed6, Zbtb1, Zbtb11, Zbtb16, Zbtb18,
Zbtb20, Zbtb21, Zbtb25, Zbtb34, Zbtb37, Zbtb38, Zbtb39, Zbtb41, Zbtb44, Zbtb6, Zbtb7a, Zc3h15, Zcchc14, Zcchc2, Zcchc24, Zdhhc17, Zdhhc20, Zdhhc21, Zdhhc6, Zeb2, Zfand5, Zfand6, Zfat, Zfc3h1, Zfp106,
Zfp142, Zfp143, Zfp148, Zfp207, Zfp281, Zfp292, Zfp407, Zfp422, Zfp445, Zfp451, Zfp46, Zfp507, Zfp516, Zfp518a, Zfp521, Zfp644, Zfp654, Zfp710, Zfp729a, Zfp746, Zfp790, Zfp800, Zfp827, Zfp831, Zfp871,
Zfr, Zfx, Zfyve26, Zhx1, Zmiz1, Zmym1, Zmym3, Zmym4, Zmynd8, Znrf1, Zranb1, Zranb3, Zrsr1, Zrsr2, Zswim3, Zzef1, Zzz3

Targets supported by HITS-CLIP, Western Blot (1):
- Runx2 (runt related transcription factor 2)

Targets supported by HITS-CLIP, qCLASH (19):
Arfgef1, Cbx6, Ddx17, Eef2, Fam91a1, Gigyf1, Hspa4, Ifngr2, Kif5b, Laptm4a, Lmbr1l, Ppil4, Pptc7, Qki, Setx, Sh3pxd2a, Slc35a5, Tmem245, Top1

Targets supported by Western Blot (1):
- Smad1 (SMAD family member 1)

Targets supported by qCLASH (56):
Gm8229, Hirip3, Bax, Rpl27a, Rnf167, Gm7970, Actr2, Pde3b, Slc35f2, Rapgefl1, Icmt, mt-Co1, Pou2af1, Rplp2, Fcmr, Ppp1r8, Cmpk1, Cdk8, Rrm1, Rps17, Tmx4, Sez6l, Rps3, Eif3g, Eif4b,
Or5w19, Pdap1, Pax5, Tmem38b, Depdc5, Eef1b2, Cops9, Samd1, Gm15446, Ccdc27, Asf1b, Rpl22, Ppm1g, Dars1, Nucleolin, Rabif, Eif5b, Chka, Tmf1, Anp32e, Suz12, Itm2c, Zfp593, Rnf7, Hmgb2,
Anp32b, Wdr11, Hspd1, Jrkl, Ccnl2, Prpf4b
